Organism: Homo sapiens
Source: Harmonizome dataset GO Molecular Function Annotations 2025
Set type: molecular function
Association: gene-molecular function associations from curated gene annotations
Measurement: association by literature curation

Genes (57):
- DZIP3 (DAZ interacting zinc finger protein 3)
- UBL7 (ubiquitin like 7)
- UBQLN3 (ubiquilin 3)
- RAD23A (RAD23 nucleotide excision repair protein A)
- ZRANB3 (zinc finger RANBP2-type containing 3)
- MINDY2 (MINDY lysine 48 deubiquitinase 2)
- UBAC1 (UBA domain containing 1)
- UBQLNL (ubiquilin like)
- AFG2B (AAA ATPase AFG2B)
- SQSTM1 (sequestosome 1)
- ABRAXAS1 (abraxas 1, BRCA1 A complex subunit)
- MPND (MPN domain containing)
- WDR81 (WD repeat domain 81)
- UBQLN2 (ubiquilin 2)
- TNIP2 (TNFAIP3 interacting protein 2)
- PSMD4 (proteasome 26S subunit ubiquitin receptor, non-ATPase 4)
- IKBKE (inhibitor of nuclear factor kappa B kinase subunit epsilon)
- TAB3 (TGF-beta activated kinase 1 (MAP3K7) binding protein 3)
- RAD23B (RAD23 nucleotide excision repair protein B)
- SHARPIN (SHANK associated RH domain interactor)
- PARP10 (poly(ADP-ribose) polymerase family member 10)
- BABAM2 (BRISC and BRCA1 A complex member 2)
- SPRTN (SprT-like N-terminal domain)
- ZFAND6 (zinc finger AN1-type containing 6)
- TAB2 (TGF-beta activated kinase 1 (MAP3K7) binding protein 2)
- ZRANB1 (zinc finger RANBP2-type containing 1)
- MINDY1 (MINDY lysine 48 deubiquitinase 1)
- VCP (valosin containing protein)
- UBXN1 (UBX domain protein 1)
- OPTN (optineurin)
- UIMC1 (ubiquitin interaction motif containing 1)
- TNFAIP3 (TNF alpha induced protein 3)
- ABRAXAS2 (abraxas 2, BRISC complex subunit)
- OTUD7B (OTU deubiquitinase 7B)
- BRCC3 (BRCA1/BRCA2-containing complex subunit 3)
- AGAP3 (ArfGAP with GTPase domain, ankyrin repeat and PH domain 3)
- DNAJB2 (DnaJ heat shock protein family (Hsp40) member B2)
- TOM1 (target of myb1 membrane trafficking protein)
- OTUD7A (OTU deubiquitinase 7A)
- ZBTB1 (zinc finger and BTB domain containing 1)
- RNF168 (ring finger protein 168)
- PRPF8 (pre-mRNA processing factor 8)
- HDAC6 (histone deacetylase 6)
- TNIP3 (TNFAIP3 interacting protein 3)
- ATRIP (ATR interacting protein)
- FAAP20 (FA core complex associated protein 20)
- ZFAND2B (zinc finger AN1-type containing 2B)
- RAD18 (RAD18 E3 ubiquitin protein ligase)
- BAG6 (BAG cochaperone 6)
- EPS15 (epidermal growth factor receptor pathway substrate 15)
- IKBKG (inhibitor of nuclear factor kappa B kinase regulatory subunit gamma)
- UBQLN4 (ubiquilin 4)
- RNF31 (ring finger protein 31)
- RNF169 (ring finger protein 169)
- UBQLN1 (ubiquilin 1)
- UFD1 (ubiquitin recognition factor in ER associated degradation 1)
- ASCC2 (activating signal cointegrator 1 complex subunit 2)

Set: polyubiquitin modification-dependent protein binding
Link: http://amigo.geneontology.org/amigo/term/GO:0031593
